# CL-48 cell

Organism: Rattus norvegicus
Source: TISSUES (Jensen lab), knowledge channel; confidence from 1 to 5
Aspect: BrendaTissueOBO

Normal human fetal liver cell line.

Genes annotated directly (1):
- Sord (sorbitol dehydrogenase): confidence 4, UniProtKB-RC

Identifier: BTO:0005288
